# HP_GLANULAR_HYPOSPADIAS

Organism: Homo sapiens
Source: MSigDB 2026.2.Hs, Human Phenotype Ontology

Glanular hypospadias. A type of hypospadias in which the urethral meatus is located at the head of the penis, but not all the way at the tip. [PMID:28190103]

Members (9):
- SRCAP (Snf2 related CREBBP activator protein)
- MKKS (MKKS centrosomal shuttling protein)
- MYMK (myomaker, myoblast fusion factor)
- MTM1 (myotubularin 1)
- MAMLD1 (mastermind like domain containing 1)
- SLC31A1 (solute carrier family 31 member 1)
- MYMX (myomixer, myoblast fusion factor)
- MARK2 (microtubule affinity regulating kinase 2)
- HOXA13 (homeobox A13)

Exact source: HP:0000807
